LEVOCARNITINE PROPIONATE
Homo sapiens, Harmonizome dataset DGIdb Drug Targets 2026

Link: https://dgidb.org/results?searchType=drug&searchTerms=LEVOCARNITINE PROPIONATE
Set type: drug
Association: protein-drug associations by data aggregation and curation
Measurement: association by data aggregation

Genes (8):
SLC25A29, CROT, CRAT, SLC22A4, SLC22A5, CPT2, CPT1A, SLC25A20
